Organism: Homo sapiens
Source: Probes & Drugs

Targets (6):
- CHRNB2 (cholinergic receptor nicotinic beta 2 subunit): biochemical pActivity 8.12; cellular pActivity 8.28
- CHRNA4 (cholinergic receptor nicotinic alpha 4 subunit): biochemical pActivity 8.12; cellular pActivity 8.28
- CHRNA2 (cholinergic receptor nicotinic alpha 2 subunit): biochemical pActivity 6.68; cellular pActivity 6.68
- CHRNA7 (cholinergic receptor nicotinic alpha 7 subunit): biochemical pActivity 5.98; cellular pActivity 6.17
- CHRNB4 (cholinergic receptor nicotinic beta 4 subunit): biochemical pActivity 5.17; cellular pActivity 5.72
- CHRNA3 (cholinergic receptor nicotinic alpha 3 subunit): biochemical pActivity 5.17; cellular pActivity 5.72

Compound: Sazetidine-A
